sclerosing cholangitis
Xenopus tropicalis, Alliance of Genome Resources disease annotations

Chronic inflammatory disease of the BILIARY TRACT. It is characterized by fibrosis and hardening of the intrahepatic and extrahepatic biliary ductal systems leading to bile duct strictures, CHOLESTASIS, and eventual BILIARY CIRRHOSIS.

Identifier: DOID:14268
Synonyms: fibrosing cholangitis; ISOLATED NEONATAL SCLEROSING CHOLANGITIS; Sclerosing Cholangiitides; Sclerosing Cholangiitis; Sclerosing Cholangitides
Parent terms: is a cholangitis
Child terms with annotated genes: primary sclerosing cholangitis (10)
Evidence codes: IEA electronic annotation

Associated genes (1):
- dcdc2 (doublecortin domain containing 2): implicated via orthology, IEA based on DCDC2 (Hsa)

Further genes annotated to more specific terms (10):
- vegfa (vascular endothelial growth factor A)
- gnrhr2/nmi (type 2/nmI gonadotropin-releasing hormone receptor)
- dnase1l2 (deoxyribonuclease I-like 2)
- mhc2-dab (major histocompatibility complex, class II, DA beta)
- krt18 (keratin 18, type I, gene 1)
- vdr (vitamin D receptor)
- cftr (cystic fibrosis transmembrane conductance regulator)
- gnrhr (gonadotropin releasing hormone receptor)
- vegfb (vascular endothelial growth factor B)
- tnf (tumor necrosis factor)
